# DIAMIDE

Organism: Homo sapiens
Source: DSigDB
Evidence: ChEMBL activity

Targets (4):
- CBX1 (chromobox 1): Potency 19952.6 nM
- EHMT2 (euchromatic histone lysine methyltransferase 2): Potency 2667.9 nM; Potency 7943.3 nM
- MAPT (microtubule associated protein tau): Potency 14125.4 nM; Potency 7943.3 nM
- MPHOSPH8 (M-phase phosphoprotein 8): Potency 31622.8 nM
